DNA Damage Recognition in GG-NER
Homo sapiens, miEAA, miRPathDB Reactome mature

microRNAs (12):
hsa-miR-301a-3p, hsa-let-7e-3p, hsa-miR-193b-3p, hsa-miR-615-3p, hsa-miR-301b-3p, hsa-miR-653-5p, hsa-miR-4295, hsa-miR-378a-3p, hsa-miR-454-3p, hsa-miR-130a-3p, hsa-miR-3666, hsa-let-7c-5p
